Organism: Caenorhabditis elegans
Source: WormEnrichr library Coexpression Predicted GO Biological Process 2018
Set type: genes predicted for the term from their co-expression with genes already linked to it

Genes (86):
- cal-4 (EF-hand domain-containing protein)
- sup-12 (RRM domain-containing protein)
- ceh-20 (Homeobox protein ceh-20)
- nlp-7 (Neuropeptide-like protein 7)
- lin-11 (Protein lin-11)
- arx-6 (putative actin-related protein 2/3 complex subunit 4)
- unc-108 (Ras-related protein Rab-2)
- dsh-1 (DiSHevelled related)
- twf-2 (Twinfilin)
- unc-115 (Actin-binding lim zn-finger protein limatin involved in axon guidance)
- F10E7.9 (Amino acid permease/ SLC12A domain-containing protein)
- egl-30 (Guanine nucleotide-binding protein subunit alpha)
- Y82E9BR.14 (Glycolipid transfer protein domain-containing protein)
- cmd-1 (Calmodulin;EF-hand domain-containing protein)
- gid-2 (RING-Gid-type domain-containing protein)
- unc-129 (BMP-like protein unc-129)
- sqst-1 (ZZ-type domain-containing protein)
- mig-2 (Ras-related C3 botulinum toxin substrate 1;Signal recognition particle protein)
- rcan-1 (Calcipressin-like protein)
- his-71 (Histone H3.3 type 1)
- cst-1 (Serine/threonine-protein kinase cst-1 37kDa subunit)
- snt-3 (C2 domain-containing protein)
- daf-19 (RFX-like transcription factor daf-19)
- aps-2 (AP complex subunit sigma)
- cal-2 (EF-hand domain-containing protein)
- sdn-1 (Syndecan;putative syndecan)
- hlh-30 (Helix-loop-helix protein 30)
- mab-5 (Homeobox protein mab-5)
- tbx-2 (T-box protein 2)
- dct-1 (NIP3 homolog)
- ceh-88 (Homeobox domain-containing protein)
- pag-3 (Zinc finger protein GFI1 homolog pag-3)
- rab-19 (Ras-related protein Rab-43)
- cdka-1 (Cyclin-dependent kinase 5 activator 1)
- ldb-1 (LIM domain-binding protein 1;LIM interaction domain-containing protein)
- zag-1 (Zinc finger E-box-binding homeobox protein zag-1)
- pmk-2 (Mitogen-activated protein kinase pmk-2;mitogen-activated protein kinase)
- emre-1 (Essential MCU regulator, mitochondrial)
- ags-3 (Activator of G protein signaling;TPR_REGION domain-containing protein;Tetratricopeptide repeat protein 28)
- elof-1 (Transcription elongation factor 1 homolog)
- pmk-3 (Mitogen-activated protein kinase pmk-3;mitogen-activated protein kinase)
- mps-2 (MiRP K channel accessory Subunit)
- let-60 (Ras protein let-60)
- ceh-34 (Homeobox protein ceh-34)
- M03C11.1 (Protein kinase domain-containing protein)
- skr-1 (Skp1-related protein)
- atat-2 (Alpha-tubulin N-acetyltransferase 2)
- sod-4 (Extracellular superoxide dismutase;Superoxide dismutase)
- flp-21 (GLGPRPLRF-amide)
- goa-1 (Guanine nucleotide-binding protein G(o) subunit alpha)
- ftt-2 (14-3-3 domain-containing protein;14-3-3-like protein 2)
- calf-1 (CAlcium channel Localization Factor)
- unc-43 (Calcium/calmodulin-dependent protein kinase II association-domain domain-containing protein;Calcium/calmodulin-dependent protein kinase type II)
- mlc-5 (Myosin-2 essential light chain)
- vab-3 (Paired box protein 6 homolog)
- sek-1 (Dual specificity mitogen-activated protein kinase kinase sek-1)
- exc-9 (Cysteine-rich protein 1)
- snb-1 (Synaptobrevin-1)
- ast-1 (Transcription factor ast-1)
- sol-1 (Suppressor of lurcher protein 1)
- apb-1 (AP complex subunit beta)
- lgg-2 (Protein lgg;Protein lgg-2)
- flwr-1 (Calcium channel flower)
- rgs-1 (RGS domain-containing protein;Regulator of G-protein signaling rgs-1)
- rab-28 (Ras-related protein Rab-28)
- lgg-1 (Protein lgg-1)
- syd-1 (Rho GTPase-activating protein syd-1)
- efn-2 (Ephrin RBD domain-containing protein)
- gpa-7 (Guanine nucleotide-binding protein alpha-7 subunit)
- cpx-1 (Putative complexin-1)
- gtf-2A2 (Transcription initiation factor IIA subunit 2)
- ceh-24 (Homeobox protein ceh-24)
- vab-9 (Transmembrane protein 47)
- flp-22 (SPSAKWMRF-amide 3)
- sng-1 (Synaptogyrin homolog 1)
- ins-1 (Insulin-like peptide INSL5)
- pros-1 (Homeobox protein prospero homolog 1)
- jnk-1 (Stress-activated protein kinase jnk-1)
- rab-5 (small monomeric GTPase)
- lin-39 (Homeobox protein lin-39)
- marc-4 (RING-CH-type domain-containing protein)
- cmk-1 (Calcium/calmodulin-dependent protein kinase type 1)
- tli-1 (CUE domain-containing protein)
- rap-2 (small monomeric GTPase)
- apl-1 (Amyloid-beta-like protein)
- rab-14 (Ras-related protein Rab-14)

Gene set: Rab protein signal transduction (GO:0032482)
